heart valve formation
Homo sapiens, miEAA, miRPathDB GO Biological process mature

microRNAs (13):
hsa-miR-146a-5p, hsa-miR-449a, hsa-miR-200b-3p, hsa-miR-199a-5p, hsa-miR-144-3p, hsa-miR-145-5p, hsa-miR-181a-5p, hsa-miR-34a-5p, hsa-miR-206, hsa-miR-5701, hsa-miR-200c-3p, hsa-miR-101-3p, hsa-miR-34c-5p
